Relations of Homo sapiens GMPPB in MSigDB transcription factor motif sets, through Pathway Commons

GMPPB has its expression controlled by E4F1; HNF1A; HNF4A; KLF12; NF1; NKX2-1; PAX4; SP1; STAT5A; STAT5B; TFCP2.